Organism: Homo sapiens
Source: Probes & Drugs

Targets (4):
- ADORA1 (adenosine A1 receptor): biochemical pActivity 6.21
- ADORA2A (adenosine A2a receptor): biochemical pActivity 6.07
- ADORA2B (adenosine A2b receptor): cellular pActivity 6.23
- ADORA3 (adenosine A3 receptor): cellular pActivity 4.87

Compound: PD092792
